Organism: Mus musculus
Source: MSigDB 2026.2.Mm, Mammalian Phenotype Ontology

Members (521):
Ncoa6, Scarb1, Ttc17, Lipe, Acads, Pllp, Gpihbp1, Ldlrap1, Lama5, S2bpcox16, Tnfsf4, Fgf21, Map3k10, Hint2, Npl, Dtx1, Alg8, Adgrf5, Trappc9, Fstl1, Med23, Pbx3, Ankrd11, Slc46a3, Cib2,
Bloc1s1, Apoc4, Park7, Mexis, Pctp, Ggps1, Nr1h4, Cdc42, Slc7a2, 2010003K11Rik, Tbx22, Csf2ra, Uhmk1, Adss2, G6pc1, Cxcl9, Slco1b2, Rmrp, Cyp17a1, Plagl2, Tecr, Ncapd3, Ercc8, Bbs9, Scimp,
Phf8, Arrb2, Parp4, Gimap6, Ube2o, Mttp, Sln, Mocos, Rfc1, Ptpn23, Tmem176a, Clpp, Lmf1, Ms4a4d, Lipg, Flg, Rasal3, Lrrk1, Ap2a2, Pnlip, Kctd19, Kash5, Mir33, Lama2, Cd22,
C1qtnf12, Abca12, Rnf145, Brwd1, Rexo2, Kcne3, Nwd1, Sqstm1, Dsg1c, Prlhr, Slc10a2, Mtor, Cyp7a1, Armc3, Adcy2, Oxtr, Pon1, Ntf5, Jund, Nos3, Mrps12, Sdc1, Tbc1d9b, Cav1, Npy5r,
Acan, Rhpn1, C1qtnf2, Uaca, Bmal1, Chrna7, Cyp27a1, Rgs4, Nmu, Aqp1, Impact, Gpat3, Mgst1, Rhag, Uox, C1ql4, Mir122, Apoc2, Apoa2, Padi3, Heca, Mdk, Shkbp1, Gpr39, H3f3b,
Bltp3b, Bscl2, Crygs, Il13, Tyk2, Aqp3, Tub, Acot12, Fgd4, Irgm2, Apoa5, Zfp175, Nab1, Galnt11, Pom121l2, Fhip2b, Mc4r, Ccl9, Gm20646, Pon2, Tgfb1i1, Tmem205, Ltk, Soat1, Cmklr2,
Atxn7l2, Abcg5, Hif1an, Tchp, Pcsk2, Tlr5, Cybrd1, Or9g4, Pdzk1, Entr1, Gpr12, Rnf14, Elmod2, Nnt, Psen1, Cspg4, Eftud2, Anapc15, Krtcap2, Tbc1d5, Osbpl8, Hmgcr, Fuca1, Gk5, Hspa5,
Grm3, Ccdc93, Dlk1, Cdh9, Ddit3, Lca5l, Sec61a1, Acsm3, Angptl6, Lepr, Hilpda, Reg3g, Lcn2, Osmr, Terf2ip, Apob, Mecp2, Prkra, Aqp8, Spryd3, Prdm12, Fgf10, Coa3, Rrm2b, Dbi,
Gm94, Prdx3, Lpin1, Rpl26, Dars2, Wdfy2, Firrm, 1700008P02Rik, Cacfd1, Zfp715, Stard3, Otud6a, Apof, Smyd2, Samd4, Bnip3, Otud3, Atp11c, Ube3c, Plvap, Gemin4, Selenov, Pparg, Cdca8, Nodal,
Serac1, Duoxa2, Nptn, Ldlr, Elovl5, Gpd2, Gfpt1, Slc37a4, Txnip, Aspm, Stt3b, Kif13b, Adcyap1, Lexis1, Nphp3, Rbm14, Prr5, Adipor1, Hpn, Wdr45, Plxnc1, Gnmt, Abcg8, Tspan17, Resp18,
Ecrg4, Sla2, Clcnkb, Lpcat2, Lrp5, Yae1d1, Srebf1, Sar1b, Echdc1, Uts2, Megf6, Cd27, Plac9, Il12a, Arv1, Btbd9, Tmem87b, Brd2, Alox5, Mcu, Atg2b, Nelfcd, Cps1, Ift43, Lrba,
Wdr53, Rnf144b, Sirt6, Sirt2, Shh, Col6a3, Vldlr, Ubiad1, Nos2, Rgn, Kat8, Trpm1, Tcaim, Gde1, Hnf1a, Rars2, Ppara, Nr1h3, Ube2j1, Fpr3, Apobec1, Mbtps1, Ano8, Neu2, Usp53,
Slc2a8, Clps, Oca2, Dhrs7b, Galnt3, Nr1d1, Serpinb2, Dgkk, Fgf23, Lrp3, Gpbar1, C4bp, Kctd1, Lipc, Slc28a1, Cfap119, Agpat2, Cpe, Snx15, Trh, Gramd1c, Fto, Ces2a, Dguok, Glra4,
Bbs4, Duox2, Hsf2bp, Kdm3a, Smpd1, Stx2, Trub2, Tmem9b, Cyp19a1, Tmem163, Elk3, P2ry13, Apoa1, Lep, Csnk1g3, Abcc2, Cmpk2, Mettl22, Lcat, Arf3, Flvcr2, Nisch, Ntrk2, Tmem51, Wnt1,
Ak4, Zmym4, Ap4m1, Tfec, Rapsn, Slc9a4, Serpina12, Cox14, Pitpnc1, Fndc7, Mettl16, Arhgdia, Ing5, Usp47, Gt(ROSA)26Sor, Zfp280d, Ikzf2, Fam186b, Trappc10, Tns2, Sik3, Rnf10, Hnf4a, Slc10a6, Fbxo9,
Gcgr, Nrxn2, Hbs1l, Lamb2, Ppard, Soat2, Apoe, Zfp202, Lonp1, Wrn, Alg9, Slc5a5, Clock, Abcb11, Secisbp2l, Cdca7l, Cacng3, Zbtb24, Fgf20, Tmem129, Ptgis, Snrk, Ilkap, Ceacam23, Slc3a1,
Cyp2c70, Il10, Kmt2b, Snx6, Atxn2, Gpr45, Pex1, Ulk3, Asxl2, Dnajc7, Grxcr1, Pltp, Taf2, Pon3, Neu4, Dicer1, Stx6, Pacrg, Apc, Slc10a3, Dnase2b, Rab43, Gulo, Slc25a47, Col4a5,
Tmc7, Serf1, Usp11, Nup205, Irgm1, Lmna, Apoc1, Atp10a, Tmem241, Ska2, Snap25, Pdcd6ip, Fam81b, Krt34, Cdkn1a, Ces1g, Ehmt1, Adamts16, Ct45a, Scp2, Nras, Npc1, Ampd2, Pgcka1, Cox10,
Sstr1, Nr0b1, Galr3, Arhgef38, Eps15, Rec8, Ccdc77, Vps33b, Pik3c2g, Edem1, Esr1, Txndc11, Serpinb5, Hsd11b1, Kl, Rbl2, Lipa, E130308A19Rik, Zc3h13, Usp12, Trip13, Pnpla1, Aqp12, Epm2a, Sirt3,
Irs2, Cd36, Wdr41, Agl, Alms1, Snx8, Rnf25, Npc2, Lrp6, Rsbn1, Cebpa, Aspn, Gpr26, Adcy10, Banp, Slc51a, Slc24a4, Bco1, Pla2g6, Unc5cl, Pik3c2a, Pdpn, Ctf1, Mpv17, Cdkn1b,
Slc9a9, Cidec, Ap1m2, Ydjc, Dntt, Trpc2, Apmap, Cyp2c23, Tshr, Lpl, Orm2, Obp2a, Ralgapa1, Abcg2, Zfp532, Abcg1, Tm9sf4, Nxn, Ppil3, Igfals, Ffar4

Gene list: MP_INCREASED_STEROL_LEVEL
greater level of any of a group of predominantly unsaturated solid alcohols of the steroid group, usually with a hydroxyl group (OH) attached to the third carbon atom, and are present in the fatty tissues of plants and animals; sterols may be found either as free sterols, acylated, alkylated, sulfated, or linked to a glycoside moiety which can be itself acylated
Exact source: MP:0012226
